Organism: Danio rerio
Source: Alliance of Genome Resources disease annotations
Evidence codes: IEA electronic annotation

Associated genes (2):
- ntn1a (netrin 1a): implicated via orthology, IEA based on NTN1 (Hsa)
- ntn1b (netrin 1b): implicated via orthology, IEA based on NTN1 (Hsa)

Disease: mirror movements 4
A congenital mirror movement disorder that has material basis in heterozygous mutation in the NTN1 gene on chromosome 17p13.
Identifier: DOID:0070638
Synonyms: MRMV4
Parent terms: is a autosomal dominant disease; is a congenital mirror movement disorder; is a Dyskinesias
